Organism: Homo sapiens
Source: Harmonizome dataset DisGeNET Gene-Phenotype Associations
Set type: phenotype
Association: gene-phenotype associations curated from genetic association studies
Measurement: genetic association by data aggregation from genome-wide association and other genetic association studies

Genes (36):
- COL2A1 (collagen type II alpha 1 chain)
- ATP7A (ATPase copper transporting alpha)
- TRIM13 (tripartite motif containing 13)
- CD59 (CD59 molecule (CD59 blood group))
- PTEN (phosphatase and tensin homolog)
- PHF21A (PHD finger protein 21A)
- IDH2 (isocitrate dehydrogenase (NADP(+)) 2)
- ACAN (aggrecan)
- LMX1B (LIM homeobox transcription factor 1 beta)
- IDH1 (isocitrate dehydrogenase (NADP(+)) 1)
- TCF7L2 (transcription factor 7 like 2)
- CASR (calcium sensing receptor)
- SPG7 (SPG7 matrix AAA peptidase subunit, paraplegin)
- KAT6B (lysine acetyltransferase 6B)
- ARR3 (arrestin 3)
- AKT1 (AKT serine/threonine kinase 1)
- COL12A1 (collagen type XII alpha 1 chain)
- SHOX (SHOX homeobox)
- LRP5 (LDL receptor related protein 5)
- EXT1 (exostosin glycosyltransferase 1)
- ALX4 (ALX homeobox 4)
- HPSE (heparanase)
- PTPN11 (protein tyrosine phosphatase non-receptor type 11)
- HSPG2 (heparan sulfate proteoglycan 2)
- EXOC6B (exocyst complex component 6B)
- COL4A5 (collagen type IV alpha 5 chain)
- DCN (decorin)
- CXADR (CXADR cell adhesion molecule)
- PRKAR1A (protein kinase cAMP-dependent type I regulatory subunit alpha)
- NR1I3 (nuclear receptor subfamily 1 group I member 3)
- RAD21 (RAD21 cohesin complex component)
- EXT2 (exostosin glycosyltransferase 2)
- EXTL3 (exostosin like glycosyltransferase 3)
- TRPS1 (transcriptional repressor GATA binding 1)
- COL11A2 (collagen type XI alpha 2 chain)
- B3GALT6 (beta-1,3-galactosyltransferase 6)

Gene list: Exostoses
An exostosis is a benign growth the projects outward from the bone surface. It is cappped by cartilage, and arises from a bone that develops from cartilage. (Human Phenotype Ontology, HP_0100777)
Link: https://www.disgenet.org/browser/0/1/0/C1442903
